GO term: transferase activity, transferring phosphorus-containing groups
Species: Candida parapsilosis CDC317
Database: Gene Ontology annotations
Description: Catalysis of the transfer of a phosphorus-containing group from one compound (donor) to another (acceptor).
Identifier: GO:0016772
Parent terms: is a transferase activity
Child terms with annotated genes: kinase activity (137); phosphotransferase activity, alcohol group as acceptor (118); phosphotransferase activity, carboxyl group as acceptor (1); phosphotransferase activity, nitrogenous group as acceptor (4); phosphotransferase activity, phosphate group as acceptor (2); diphosphotransferase activity (1); nucleotidyltransferase activity (30); phosphotransferase activity, for other substituted phosphate groups (7)
Aspect: molecular function
Evidence codes: IEA electronic annotation

Genes annotated directly: enables, IEA (6):
CDS1, CHK1, CPAR2_405490, NIK1, PDK2, SLN1

Further genes annotated to more specific terms (173):
ADK1 ADO1 AFL1 AKL1 ALG7 APA2 ATG1 BCK1 BUD16 CAK1 CBK1 CDC15 CDC28 CDC7 CEK1 CEK2 CHO1 CKA1 CKA2 CLA4 CMK1 CMK2 CPAR2_103760 CPAR2_104170 CPAR2_105560
CPAR2_106310 CPAR2_107410 CPAR2_107760 CPAR2_107770 CPAR2_107870 CPAR2_108840 CPAR2_109360 CPAR2_109550 CPAR2_110260 CPAR2_201310 CPAR2_202110 CPAR2_202640 CPAR2_204540 CPAR2_205070 CPAR2_205730 CPAR2_207040 CPAR2_207170 CPAR2_207500 CPAR2_208870 CPAR2_209220 CPAR2_209330 CPAR2_211130 CPAR2_211240 CPAR2_212760 CPAR2_212780
CPAR2_212980 CPAR2_300080 CPAR2_300420 CPAR2_301070 CPAR2_301160 CPAR2_301200 CPAR2_301780 CPAR2_302540 CPAR2_302800 CPAR2_400010 CPAR2_400050 CPAR2_400130 CPAR2_401530 CPAR2_401830 CPAR2_404320 CPAR2_405120 CPAR2_405710 CPAR2_406290 CPAR2_406490 CPAR2_407630 CPAR2_500260 CPAR2_500440 CPAR2_502440 CPAR2_502490 CPAR2_502760
CPAR2_503020 CPAR2_503310 CPAR2_503630 CPAR2_602180 CPAR2_602210 CPAR2_602630 CPAR2_701900 CPAR2_702870 CPAR2_703140 CPAR2_800370 CPAR2_801360 CPAR2_803300 CPAR2_804100 CPAR2_804940 CPAR2_807340 CPAR2_807860 CRK1 CSK1 CST20 DBF2 FAB1 FUN31 GAL1 GCN2 GIN4
GLK1 GPI7 GUT1 HOG1 HOM6 HRK1 HRR25 HST7 HXK1 HXK2 IPK2 IPL1 IRE1 KCS1 KIN2 KIN3 KNS1 KSP1 LCB4 MEC1 MKC1 MKK2 MPS1 MSS4 NPR1
PAN3 PAP1 PBS2 PHO85 PIKA PKC1 PKH3 POS5 PRK1 PRO1 PRR2 RAD53 RBK1 RCK2 RIO2 RPA12 RPA135 RPA190 RPB11 RPB4 RPB8 RPC11 RPC19 RPC40 RPO21
RPO26 SCH9 SHA3 SNF1 SSK2 SSN3 STE11 STT4 SWE1 TEL1 TERT TOR1 TPK1 TPK2 UAP1 URA6 URK1 VPS15 VPS34 XKS1 YAK1 YCK2 YPD1
